Organism: Danio rerio
Source: Alliance of Genome Resources curated wild-type expression
Aspect: zebrafish anatomy

Genes expressed here (45):
- acaca (acetyl-CoA carboxylase alpha): (Adult, RT-PCR) PMID:35252813
- igf1 (insulin like growth factor 1): (Adult, RT-PCR) PMID:28514663
- tmem18 (transmembrane protein 18): (Adult, RT-PCR) PMID:33086065
- fasn (fatty acid synthase): (Adult, RT-PCR) PMID:35252813
- gli1 (GLI family zinc finger 1): (Larval:Days 14-20, RNA in situ) PMID:39644214
- scd (stearoyl-CoA desaturase (delta-9-desaturase)): (Adult, RT-PCR) PMID:35252813
- cebpa (CCAAT enhancer binding protein alpha): (Adult, RT-PCR) PMID:35252813; (Larval:Days 14-20, RT-PCR) PMID:39644214
- cebpd (CCAAT enhancer binding protein delta): (Adult, RT-PCR) PMID:35252813
- mcu (mitochondrial calcium uniporter): (Adult, RT-PCR) PMID:28514663
- pparab (peroxisome proliferator-activated receptor alpha b): (Adult, RT-PCR) PMID:35252813
- acaa1 (acetyl-CoA acyltransferase 1): (Adult, RT-PCR) PMID:35252813
- nrf1 (nuclear respiratory factor 1): (Adult, RT-PCR) PMID:28514663
- ppargc1a (peroxisome proliferator-activated receptor gamma, coactivator 1 alpha): (Adult, RT-PCR) PMID:28514663
- slc25a20 (solute carrier family 25 member 20): (Adult, RT-PCR) PMID:28514663
- esrra (estrogen related receptor alpha): (Adult, RT-PCR) PMID:28514663
- acadl (acyl-CoA dehydrogenase long chain): (Adult, RT-PCR) PMID:35252813
- pparaa (peroxisome proliferator-activated receptor alpha a): (Adult, RT-PCR) PMID:35252813
- cebpb (CCAAT enhancer binding protein beta): (Adult, RT-PCR) PMID:35252813
- ptch1 (patched 1): (Larval:Days 14-20, RNA in situ) PMID:39644214
- mrpl2 (mitochondrial ribosomal protein L2): (Adult, RT-PCR) PMID:28514663
- ucp1 (uncoupling protein 1): (Adult, RT-PCR) PMID:28514663
- mtfp1 (mitochondrial fission process 1): (Adult, RT-PCR) PMID:28514663
- mtch2 (mitochondrial carrier homolog 2): (Adult, RT-PCR) PMID:27468124
- vdrb (vitamin D receptor b): (Adult, RT-PCR) PMID:28514663
- ghra (growth hormone receptor a): (Adult, RT-PCR) PMID:28514663
- fstl1a (follistatin like 1a): (Larval:Days 21-29, RT-PCR) PMID:39644214
- fstl1b (follistatin like 1b): (Larval:Days 21-29, RT-PCR) PMID:39644214
- ptch2 (patched 2): (Larval:Days 14-20, RNA in situ) PMID:39644214
- mrps10 (mitochondrial ribosomal protein S10): (Adult, RT-PCR) PMID:28514663
- sfrp5 (secreted frizzled-related protein 5): (Adult, RT-PCR) PMID:35252813
- adipoqb (adiponectin, C1Q and collagen domain containing, b): (Larval:Days 14-20, RT-PCR) PMID:39644214
- wnt10b (wingless-type MMTV integration site family, member 10b): (Adult, RT-PCR) PMID:35252813
- mrpl15 (mitochondrial ribosomal protein L15): (Adult, RT-PCR) PMID:28514663
- acox1 (acyl-CoA oxidase 1, palmitoyl): (Adult, RT-PCR) PMID:35252813
- lpin1a (lipin 1a): (Adult, RT-PCR) PMID:35252813
- cyp2r1 (cytochrome P450 family 2 subfamily R member 1): (Adult, RT-PCR) PMID:28514663
- vdra (vitamin D receptor a): (Adult, RT-PCR) PMID:28514663
- plin2 (perilipin 2): (Larval:Days 14-20, RT-PCR) PMID:39644214
- fabp4a (fatty acid binding protein 4a): (Larval:Days 14-20, RT-PCR) PMID:39644214
- actb2 (actin, beta 2): (Adult, RT-PCR) PMID:28514663
- znf423 (zinc finger protein 423): (Larval:Days 14-20, RT-PCR) PMID:39644214
- phyh (phytanoyl-CoA 2-hydroxylase): (Adult, RT-PCR) PMID:35252813
- pck1 (phosphoenolpyruvate carboxykinase 1 (soluble)): (Adult, RT-PCR) PMID:35252813
- pparg (peroxisome proliferator-activated receptor gamma): (Adult, RT-PCR) PMID:28514663; (Adult, RT-PCR) PMID:35252813; 1 more
- dlk1 (delta like non-canonical Notch ligand 1): (Larval:Days 14-20, RT-PCR) PMID:39644214

Structure: visceral fat
Adipose tissue on the surface of the organs within the pleuroperitoneal cavity. Visceral adipocytes were observed posterior to the swim bladder and lining the visceral cavity.
Identifier: ZFA:0005759
Parent terms: is a adipose tissue; part of pleuroperitoneal region
